# detection of visible light

Organism: Aspergillus nidulans FGSC A4
Source: Gene Ontology annotations
Aspect: biological process
Evidence codes: IEA electronic annotation

The series of events in which a visible light stimulus is received by a cell and converted into a molecular signal. A visible light stimulus is electromagnetic radiation that can be perceived visually by an organism; for organisms lacking a visual system, this can be defined as light with a wavelength within the range 380 to 780 nm.

Genes annotated directly (1):
- fphA (protein fphA): involved in, IEA

Identifier: GO:0009584
Parent terms: is a detection of light stimulus
